Organism: Saccharomyces cerevisiae S288C
Source: Gene Ontology annotations
Aspect: biological process
Evidence codes: IBA biological aspect of ancestor; IEA electronic annotation; IMP mutant phenotype

Genes annotated directly (3):
- VHC1 (Vhc1p): involved in, IMP PMID:23022132; IBA
- YPQ2 (Ypq2p): involved in, IEA
- ERS1 (cystinosin-like protein ERS1): involved in, IBA

Further genes annotated to more specific terms (9):
VSB1 ILT1 AVT6 AVT4 AVT1 RTC2 YPQ1 ATG22 AVT3

GO term: vacuolar transmembrane transport
The process in which a solute is transported from one side of the vacuolar membrane to the other.
Identifier: GO:0034486
Synonyms: vacuolar membrane transport
Parent terms: is a transmembrane transport
Child terms with annotated genes: amino acid transmembrane export from vacuole (8); amino acid transmembrane import into vacuole (5)
